# Barr body

Organism: Homo sapiens
Source: Enrichr library Jensen COMPARTMENTS
Set type: proteins located in a subcellular compartment
Resource: http://compartments.jensenlab.org/

Genes (29):
- BBS2 (Bardet-Biedl syndrome 2)
- BLTP1 (bridge-like lipid transfer protein family member 1)
- BRCA1 (BRCA1 DNA repair associated)
- CTCF (CCCTC-binding factor)
- CTCFL (CCCTC-binding factor like)
- DNMT3B (DNA methyltransferase 3 beta)
- ECEL1 (endothelin converting enzyme like 1)
- FMR1 (fragile X messenger ribonucleoprotein 1)
- H2AB1 (H2A.B variant histone 1)
- H2AB3 (H2A.B variant histone 3)
- H2AC18 (H2A clustered histone 18)
- H2AC20 (H2A clustered histone 20)
- H2AZ1 (H2A.Z variant histone 1)
- HNRNPU (heterogeneous nuclear ribonucleoprotein U)
- HPRT1 (hypoxanthine phosphoribosyltransferase 1)
- MACROH2A1 (macroH2A.1 histone)
- MACROH2A2 (macroH2A.2 histone)
- MARCHF7 (membrane associated ring-CH-type finger 7)
- OGT (O-linked N-acetylglucosamine (GlcNAc) transferase)
- PTER (phosphotriesterase related)
- SAP30 (Sin3A associated protein 30)
- SATB1 (SATB homeobox 1)
- SATB2 (SATB homeobox 2)
- SHBG (sex hormone binding globulin)
- SMCHD1 (structural maintenance of chromosomes flexible hinge domain containing 1)
- SRY (sex determining region Y)
- TSIX (TSIX transcript, XIST antisense RNA)
- XIST (X inactive specific transcript)
- XRCC6 (X-ray repair cross complementing 6)
